Organism: Mus musculus
Source: Mouse Genome Informatics, Mammalian Phenotype annotations of single-gene genotypes

Genes whose perturbation gives this phenotype (4):
- Septin12 (septin 12): Septin12<em1Lych>/Septin12<em1Lych> PMID:35547809
- Scarb1 (scavenger receptor class B, member 1): Scarb1<tm1Kri>/Scarb1<tm1Kri> PMID:25368174
- Csl (citrate synthase like): Csl<tm1(KOMP)Vlcg>/Csl<tm1(KOMP)Vlcg> PMID:31857692
- Plcz1 (phospholipase C, zeta 1): Plcz1<em1Jparr>/Plcz1<em1Jparr> PMID:28694258; Plcz1<em2Jparr>/Plcz1<em2Jparr> PMID:28694258

Further genes annotated to more specific terms (2):
- Patl2 (protein associated with topoisomerase II homolog 2 (yeast))
- Adam24 (ADAM metallopeptidase domain 24)

Phenotype: abnormal egg activation
any anomaly in the series of biochemical and morphological events that converts a metaphase-II-arrested oocyte into a fertilized egg ready to begin embryogenesis; in most mammals, oocyte activation is a spatial-temporal regulated process induced by sperm entry that involves early events such a transient rise in intracellular calcium concentration, cortical granule exocytosis and meiotic cell-cycle resumption, and later events such as pronuclear formation, translation of maternal mRNAs and meiosis-to-mitosis transition
Identifier: MP:0031013
Synonyms: abnormal oocyte activation; abnormal ovum activation
Parent terms: is a abnormal fertilization
Child terms with annotated genes: polyspermy (3)
